# AWC-OFF

Organism: Caenorhabditis elegans
Source: WormBase anatomy annotations

one of the two AWC neurons, stochastically determined, in which the str-2 promoter is inactive

Genes expressed here (16):
- ceh-23 (Homeobox protein ceh-23): WBPaper00060123 | enriched, WBPaper00061651
- ceh-36 (Homeobox protein ceh-36): WBPaper00060123 | enriched, WBPaper00061651
- die-1 (C2H2-type domain-containing protein): WBPaper00044621
- dmd-9 (DM domain-containing protein): WBPaper00064718 | enriched, WBPaper00061651
- gpc-1 (Guanine nucleotide-binding protein subunit gamma): enriched, WBPaper00061651 | uncertain, WBPaper00060815
- lin-41 (Protein lin-41): WBPaper00061922
- mir-71 (ncRNA): WBPaper00041411
- srd-5 (Serpentine Receptor, class D (Delta)): WBPaper00053510 | enriched, WBPaper00061651
- srsx-3 (G-protein coupled receptors family 1 profile domain-containing protein): WBPaper00049114; WBPaper00060815 | enriched, WBPaper00061651
- srsx-37 (G-protein coupled receptors family 1 profile domain-containing protein): WBPaper00053510
- srsx-5 (G-protein coupled receptors family 1 profile domain-containing protein): WBPaper00053510 | enriched, WBPaper00061651
- srt-13 (Serpentine Receptor, class T): uncertain, WBPaper00053510
- srt-45 (Serpentine Receptor, class T): WBPaper00037048
- srt-47 (Serpentine Receptor, class T): WBPaper00037048
- srx-1 (7TM GPCR serpentine receptor class x (Srx) domain-containing protein): WBPaper00053510
- str-130 (Serpentine receptor class r-10): WBPaper00053510

Genes expressed here: WBPaper00060123 (18):
ceh-100, ceh-18, ceh-21, ceh-30, ceh-38, ceh-39, ceh-41, ceh-44, ceh-48, ceh-54, ceh-58, ceh-74, ceh-79, ceh-82, ceh-88, ceh-89, dsc-1, zag-1

Genes expressed here: enriched, WBPaper00061651 (189):
akt-1, ant-1.1, arcp-1, arl-3, atp-1, B0294.1, B0457.6, bbs-2, bigr-1, C05C12.5, C06B3.6, C27A2.8, C27A7.8, C31H2.3, C33A12.4, C33B4.4, C34B2.9, C34D1.4, C35E7.11, C43F9.11, C44B11.6, C50F4.6, cal-4, che-12, che-13,
clc-10, ctc-2, ctc-3, dac-1, daf-11, daf-19, daf-28, dmd-6, droe-4, E02A10.3, eat-4, eef-1B.1, eef-1G, egl-30, ensa-1, F02E11.7, F07H5.4, F11G11.5, F13H10.9, F18A11.5, F19C7.8, F23D12.3, F32H5.1, F37C12.14, F38B7.3,
F43G6.8, F44G4.7, F45D3.3, F45D3.4, F46A8.13, F54D1.1, F58F9.1, F59B8.1, fbxa-24, fipr-8, flp-16, flp-4, flp-6, gei-3, glb-14, glb-29, gpb-1, gst-1, guk-1, H10D18.1, his-35, his-37, his-41, hsp-70, ifta-2,
ilys-5, inpp-1, ins-14, ins-18, ins-21, ins-22, ins-23, ist-1, K01A12.2, K01A12.4, K02E2.6, K02F2.5, K06A4.2, K07C11.7, K09H11.6, K10D6.4, K11H12.9, kin-1, kvs-2, linc-11, linc-7, lntl-1, mapk-15, max-2, mcp-1,
mdt-30, mps-1, msa-1, ND1, ndk-1, nex-4, nhr-100, nhr-105, nhr-158, nhr-167, nhr-196, nhr-198, nhr-21, nhr-36, nhr-45, nhr-6, nlp-1, nlp-3, nlp-35, nlp-47, npr-34, npr-43, nssp-13, nssp-30, nssp-47,
nssp-48, nssp-66, nssp-67, nssp-85, odr-3, oig-8, par-5, pcbd-1, pde-1, pgal-1, pghm-1, phkb-1, ptp-4A2, pyp-1, pyt-1, R08A2.7, R10F2.4, R10H10.4, rab-10, rdl-1, rfip-1, rgs-2, rgs-3, rmd-2, rnp-9,
rol-6, rpl-7A, snt-4, srab-16, srd-12, srf-5, srsx-4, srx-2, srx-41, ssr-2, str-116, str-144, str-244, T05G5.5, T05H10.8, T06G6.3, T09A5.14, T11B7.2, T24C4.3, T27A10.2, tax-2, tct-1, tsp-7, ttr-16, unc-43,
W03G1.5, xbx-3, Y105C5A.14, Y17D7B.10, Y38H6C.8, Y41C4A.17, Y43E12A.2, Y53F4B.45, Y97E10C.1, ZC443.4, ZC487.1, ZK384.7, ZK418.10, ZK470.2

Identifier: WBbt:0005833
Parent terms: is a AWC
